regulation of regulatory ncRNA processing
Drosophila melanogaster, Gene Ontology annotations

Any process that modulates the frequency, rate or extent of regulatory non-coding RNA processing.

Identifier: GO:0070920
Synonyms: regulation of gene silencing by RNA, production of guide RNA; regulation of gene silencing by RNA, production of small RNA
Parent terms: is a regulation of gene silencing by regulatory ncRNA; is a regulation of primary metabolic process
Regulates: regulates regulatory ncRNA processing
Child terms with annotated genes: regulation of miRNA processing (3)
Aspect: biological process
Evidence codes: IBA biological aspect of ancestor; IDA direct assay

Genes annotated directly (4):
- blanks (blanks): involved in, IBA
- DIP1 (DISCO Interacting Protein 1): involved in, IBA
- loqs (loquacious): involved in, IDA PMID:21419681; IBA
- r2d2 (r2d2): involved in, IDA PMID:21419681; IBA

Further genes annotated to more specific terms (3):
- CG11342 (uncharacterized protein)
- lin-28 (lin-28)
- Tailor (tailor)
